Disease: growth retardation, intellectual developmental disorder, hypotonia, and hepatopathy
Species: Homo sapiens
Database: GenCC gene-disease validity submissions
Identifier: MONDO:0014911

Genes (1):
- IARS1 (isoleucyl-tRNA synthetase 1): strong (autosomal recessive, Labcorp Genetics (formerly Invitae)) PMID:27426735 PMID:27891590; supportive (autosomal recessive, Orphanet) PMID:27426735 PMID:29052218; strong (autosomal recessive, G2P) PMID:27426735; strong (autosomal recessive, PanelApp Australia) PMID:27426735
